# phosphatidylinositol phosphate binding

Organism: Drosophila melanogaster
Source: Gene Ontology annotations
Aspect: molecular function
Evidence codes: IBA biological aspect of ancestor; IDA direct assay; ISS sequence or structural similarity

Binding to phosphatidylinositol phosphate.

Genes annotated directly (5):
- Klp98A (Kinesin-like protein at 98A): enables, ISS
- Asap (ArfGAP with SH3 domain, ankyrin repeat and PH domain): enables, ISS
- pbl (pebble): enables, IDA PMID:23000359
- l(2)gd1 (lethal (2) giant discs 1): enables, IDA PMID:17084357
- neur (neuralized): enables, IDA PMID:18061562

Genes annotated directly: enables, IBA (5):
Hip1, FAM21, CG18659, Rubicon, Snx21

Further genes annotated to more specific terms (45):
Sec3, snz, Arfip, RhoGAP15B, cert, SH3PX1, BBS5, smo, Myo61F, CG15822, CG42638, Atg18b, Sin1, CG44085, Atg2, Myd88, Gel, Snx3, Gprk2, qua, Myo31DF, bnk, fliI, Svil, CG11975,
Snx6, Trpml, Vps36, Snx27, Snx1, Atg18a, Moe, CG15602, Exo70, Sptz, Osbp, dia, step, melt, lap, beta-Spec, sau, nwk, ptc, Abp1

Identifier: GO:1901981
Parent terms: is a phospholipid binding
Child terms with annotated genes: phosphatidylinositol-4,5-bisphosphate binding (20); phosphatidylinositol-3,4,5-trisphosphate binding (5); phosphatidylinositol-5-phosphate binding (3); phosphatidylinositol-3-phosphate binding (16); phosphatidylinositol-4-phosphate binding (8); phosphatidylinositol-3,5-bisphosphate binding (7)
